Organism: Homo sapiens
Source: Gene Ontology annotations
Aspect: molecular function
Evidence codes: IEA electronic annotation; IPI physical interaction

Genes annotated directly (5):
- DNAJA1 (DnaJ heat shock protein family (Hsp40) member A1): enables, IPI with RNF207 PMID:25281747
- PINK1 (PTEN induced kinase 1): enables, IPI with PRKN PMID:19880420
- HSPA1B (heat shock protein family A (Hsp70) member 1B): enables, IPI with RNF207 PMID:25281747; IEA
- HSPA8 (heat shock protein family A (Hsp70) member 8): enables, IPI with RNF207 PMID:25281747; IEA
- HSPA1A (heat shock protein family A (Hsp70) member 1A): enables, IPI with RNF207 PMID:25281747; IEA

GO term: C3HC4-type RING finger domain binding
Binding to a C3HC4-type zinc finger domain of a protein. The C3HC4-type zinc finger is a variant of RING finger, is a cysteine-rich domain of 40 to 60 residues that coordinates two zinc ions, and has the consensus sequence: C-X2-C-X(9-39)-C-X(1-3)-H-X(2-3)-C-X2-C-X(4-48)-C-X2-C, where X is any amino acid. Many proteins containing a C3HC4-type RING finger play a key role in the ubiquitination pathway.
Identifier: GO:0055131
Parent terms: is a protein domain specific binding
